# Aortic arch aneurysm

Organism: Homo sapiens
Source: Human Phenotype Ontology gene annotations

An abnormal localized widening (dilatation) of the aortic arch.

Genes with this phenotype in their diseases (43):
- THBS2 (thrombospondin 2): Ehlers-Danlos syndrome, classic-like, 3 (OMIM:620865, 1/1)
- UBE4B (ubiquitination factor E4B): 1p36 deletion syndrome (ORPHA:1606, occasional)
- NKX2-5 (NK2 homeobox 5): Familial bicuspid aortic valve (ORPHA:402075, frequent)
- GTF2I (general transcription factor IIi): Williams syndrome (ORPHA:904, occasional)
- LUZP1 (leucine zipper protein 1): 1p36 deletion syndrome (ORPHA:1606, occasional)
- SPEN (spen family transcriptional repressor): 1p36 deletion syndrome (ORPHA:1606, occasional)
- MMP23B (matrix metallopeptidase 23B): 1p36 deletion syndrome (ORPHA:1606, occasional)
- GABRD (gamma-aminobutyric acid type A receptor subunit delta): 1p36 deletion syndrome (ORPHA:1606, occasional)
- BUD23 (BUD23 rRNA methyltransferase and ribosome maturation factor): Williams syndrome (ORPHA:904, occasional)
- TMEM270 (transmembrane protein 270): Williams syndrome (ORPHA:904, occasional)
- ROBO4 (roundabout guidance receptor 4): Familial bicuspid aortic valve (ORPHA:402075, frequent)
- PRKCZ (protein kinase C zeta): 1p36 deletion syndrome (ORPHA:1606, occasional)
- BAZ1B (bromodomain adjacent to zinc finger domain 1B): Williams syndrome (ORPHA:904, occasional)
- LOX (lysyl oxidase): aortic aneurysm, familial thoracic 10 (OMIM:617168, 1/5)
- GTF2IRD1 (GTF2I repeat domain containing 1): Williams syndrome (ORPHA:904, occasional)
- STX1A (syntaxin 1A): Williams syndrome (ORPHA:904, occasional)
- NCF1 (neutrophil cytosolic factor 1): Williams syndrome (ORPHA:904, occasional)
- CHD7 (chromodomain helicase DNA binding protein 7): CHARGE syndrome (ORPHA:138, frequent)
- ELN (elastin): Williams syndrome (ORPHA:904, occasional)
- ACTA2 (actin alpha 2, smooth muscle): multisystemic smooth muscle dysfunction syndrome (OMIM:613834, 2/5)
- CASZ1 (castor zinc finger 1): 1p36 deletion syndrome (ORPHA:1606, occasional)
- VPS37D (VPS37D subunit of ESCRT-I): Williams syndrome (ORPHA:904, occasional)
- METTL27 (methyltransferase like 27): Williams syndrome (ORPHA:904, occasional)
- GTF2IRD2 (GTF2I repeat domain containing 2): Williams syndrome (ORPHA:904, occasional)
- GATA5 (GATA binding protein 5): Familial bicuspid aortic valve (ORPHA:402075, frequent)
- FKBP6 (FKBP prolyl isomerase family member 6 (inactive)): Williams syndrome (ORPHA:904, occasional)
- KCNH1 (potassium voltage-gated channel subfamily H member 1): Zimmermann-Laband syndrome 1 (OMIM:135500)
- EIF4H (eukaryotic translation initiation factor 4H): Williams syndrome (ORPHA:904, occasional)
- TGFBR2 (transforming growth factor beta receptor 2): Loeys-Dietz syndrome 2 (OMIM:610168, 1/40)
- SMAD6 (SMAD family member 6): Familial bicuspid aortic valve (ORPHA:402075, frequent)
- CLIP2 (CAP-Gly domain containing linker protein 2): Williams syndrome (ORPHA:904, occasional)
- LIMK1 (LIM domain kinase 1): Williams syndrome (ORPHA:904, occasional)
- DNAJC30 (DnaJ heat shock protein family (Hsp40) member C30): Williams syndrome (ORPHA:904, occasional)
- PRDM16 (PR/SET domain 16): 1p36 deletion syndrome (ORPHA:1606, occasional)
- TBL2 (transducin beta like 2): Williams syndrome (ORPHA:904, occasional)
- PDPN (podoplanin): 1p36 deletion syndrome (ORPHA:1606, occasional)
- NOTCH1 (notch receptor 1): Familial bicuspid aortic valve (ORPHA:402075, frequent)
- SEMA3E (semaphorin 3E): CHARGE syndrome (ORPHA:138, frequent)
- RFC2 (replication factor C subunit 2): Williams syndrome (ORPHA:904, occasional)
- HSPG2 (heparan sulfate proteoglycan 2): 1p36 deletion syndrome (ORPHA:1606, occasional)
- SKI (SKI proto-oncogene): 1p36 deletion syndrome (ORPHA:1606, occasional)
- RERE (arginine-glutamic acid dipeptide repeats): 1p36 deletion syndrome (ORPHA:1606, occasional)
- KCNAB2 (potassium voltage-gated channel subfamily A regulatory beta subunit 2): 1p36 deletion syndrome (ORPHA:1606, occasional)

Identifier: HP:0005113
Parent terms: is a Thoracic aortic aneurysm
